human papillomavirus 97: curated Gene Ontology annotations
Source: UniProt-GOA
Evidence codes: IDA direct assay

host cell nucleus (cellular component, GO:0042025)
- E6 (Protein E6): part of, IDA PMID:22013048
